# craniosynostosis 1

Organism: Homo sapiens
Source: Rat Genome Database disease ontology annotations
Evidence codes: IAGP association of genotype and phenotype

A craniosynostosis that has material basis in heterozygous mutation in the TWIST1 gene on chromosome 7p21.

Genes annotated directly (2):
- ERF (ETS2 repressor factor): IAGP from ClinVar PMID:17576681; IAGP from ClinVar PMID:23354439; IAGP from ClinVar PMID:25741868; 1 more
- TWIST1 (twist family bHLH transcription factor 1): IAGP from ClinVar; IAGP from OMIM; IAGP from ClinVar PMID:10094188; 17 more

Identifier: DOID:0061010
Synonyms: craniosynostosis type 1; CRS1; TWIST1-related craniosynostosis
Parent terms: is a autosomal dominant disease; is a craniosynostosis
